GO term: regulation of mitochondrial gene expression
Species: Candida albicans SC5314
Database: Gene Ontology annotations
Description: Any process that modulates the frequency, rate or extent of mitochondrial gene expression. Gene expression is the process in which a gene's coding sequence is converted into a mature gene product (protein or RNA).
Identifier: GO:0062125
Parent terms: is a regulation of gene expression
Regulates: regulates mitochondrial gene expression
Child terms with annotated genes: regulation of mitochondrial translation (7)
Aspect: biological process
Evidence codes: IDA direct assay

Genes annotated directly (1):
- HFL1 (DNA polymerase epsilon noncatalytic subunit): acts upstream of or within, IDA PMID:39370643

Further genes annotated to more specific terms (7):
AEP3, CAALFM_C302290WA, MTG1, PPR11, PPR13, PPR4, PPR7
